Organism: Homo sapiens
Source: miEAA, miRTarBase mature

microRNAs (4):
hsa-miR-1-3p, hsa-miR-124-3p, hsa-miR-148b-3p, hsa-miR-335-5p

microRNA set: C12orf40
